# plasma membrane organization (GO:0007009)

Organism: Drosophila melanogaster
Source: FlyEnrichr library GO Biological Process 2018
Set type: genes annotated to a Gene Ontology biological process

Genes (24):
- alpha-Spec (alpha Spectrin)
- Arp3 (Actin-related protein 3)
- Arv1 (ACAT-related protein required for viability 1)
- beta-Spec (beta Spectrin)
- CG8176 (uncharacterized protein)
- CG9084 (uncharacterized protein)
- Cip4 (Cdc42-interacting protein 4)
- dia (diaphanous)
- EndoA (Endophilin A)
- EndoB (Endophilin B)
- grh (grainy head)
- kst (karst)
- mino (minotaur)
- nes (nessy)
- Nost (Nostrin)
- oys (oysgedart)
- Pi4KIIIalpha (Phosphatidylinositol 4-kinase III alpha)
- scra (scraps)
- scramb1 (scramblase 1)
- scramb2 (scramblase 2)
- Sec6 (Secretory 6)
- Sec8 (Secretory 8)
- Synd (Syndapin)
- wol (wollknaeuel)
